# Nicotine Action Pathway

Organism: Mus musculus
Source: SMPDB, Enrichment Map gene sets
Note: members projected from human orthologs

Genes (32):
Adra1a Aox1 Atp1a1 Atp1a2 Atp1a3 Atp1b1 Atp1b2 Atp1b3 Cacna1a Cacna2d2 Cacnb1 Chrna3 Chrna4 Chrnb2 Cyp2a5 Cyp2b10 Drd1 Fmo3 Grin1 Grin2a Htr1a Kcnd2 Oprm1 Pcsk2 Pomc
Scn10a Scn1b Slc6a2 Slc6a3 Slc6a4 Ugt1a5 Ugt1a9

Identifier: SMP0000431
